GO term: epigenetic regulation of gene expression
Species: Nakaseomyces glabratus CBS 138
Database: Gene Ontology annotations
Description: A process that modulates the frequency, rate or extent of gene expression through chromatin remodeling either by modifying higher order chromatin fiber structure, nucleosomal histones, or cytosine methylation of DNA. Once established, this regulation may be maintained over many cell divisions. It can also be heritable in the absence of the instigating signal.
Identifier: GO:0040029
Synonyms: regulation of gene expression, epigenetic
Parent terms: is a chromatin remodeling; is a regulation of gene expression
Child terms with annotated genes: negative regulation of gene expression, epigenetic (29); positive regulation of gene expression, epigenetic (4)
Aspect: biological process
Evidence codes: IEA electronic annotation

Genes annotated directly: acts upstream of or within, IEA (6):
HOS2, RPD3, RAD6, BRE1, HST1, HDA1

Further genes annotated to more specific terms (30):
- CAGL0D05786g
- HST2 (histone deacetylase HST2)
- YDJ1 (type I HSP40 co-chaperone YDJ1)
- SIN3 (transcriptional regulator SIN3)
- CAGL0F05621g
- GCN5 (histone acetyltransferase GCN5)
- CAGL0L11352g
- SNF2 (SWI/SNF catalytic subunit SNF2)
- RIF1 (DNA-binding protein RIF1)
- SGF73 (deubiquitination module subunit SGF73)
- CAGL0J08030g
- HHT2 (histone H3)
- YKU80 (ATP-dependent DNA helicase YKU80)
- BRE2 (Bre2p)
- SIR2 (SIR2)
- ADA3
- HHT3
- YKU70 (ATP-dependent DNA helicase YKU70)
- CHD1 (chromatin-remodeling ATPase CHD1)
- CAGL0E02585g
- HSC82 (Hsp90 family chaperone HSC82)
- CAGL0F08569g
- RPB2 (DNA-directed RNA polymerase II subunit RPB2)
- CAGL0C03047g
- SIR3 (chromatin-silencing protein SIR3)
- SIR4 (chromatin-silencing protein SIR4)
- ABF1 (DNA-binding protein ABF1)
- STH1 (RSC chromatin remodeling complex ATPase subunit STH1)
- HHT1 (histone H3)
- CAGL0B03333g
